# mir381

Organism: Homo sapiens
Source: Harmonizome dataset GeneRIF Biological Term Annotations
Set type: biological term
Association: gene-biological term associations from literature-supported statements describing functions of genes
Measurement: association by literature curation

microRNA 381. microRNAs (miRNAs) are short (20-24 nt) non-coding RNAs that are involved in post-transcriptional regulation of gene expression in multicellular organisms by affecting both the stability and translation of mRNAs. miRNAs are transcribed by RNA polymerase II as part of capped and polyadenylated primary transcripts (pri-miRNAs) that can be either protein-coding or non-coding. The primary transcript is cleaved by the Drosha ribonuclease III enzyme to produce an approximately 70-nt stem-loop precursor miRNA (pre-miRNA), which is further cleaved by the cytoplasmic Dicer ribonuclease to generate the mature miRNA and antisense miRNA star (miRNA*) products. The mature miRNA is incorporated into a RNA-induced silencing complex (RISC), which recognizes target mRNAs through imperfect base pairing with the miRNA and most commonly results in translational inhibition or destabilization of the target mRNA. The RefSeq represents the predicted microRNA stem-loop. [provided by RefSeq, Sep 2009] (NCBI Entrez Gene Database, 494330)

Genes (3):
ABCB1 MIR381 MIR495
